autosomal recessive limb-girdle muscular dystrophy type 2H
Rattus norvegicus, Alliance of Genome Resources disease annotations

An autosomal recessive limb-girdle muscular dystrophy that has material basis in mutation in the gene encoding tripartite motif-containing protein-32 (TRIM32) on chromosome 9q.

Identifier: DOID:0110282
Synonyms: LGMD2H; LGMDR8; limb-girdle muscular dystrophy due to TRIM32 deficiency; limb-girdle muscular dystrophy type 2H; muscular dystrophy Hutterite type; sarcotubular myopathy
Parent terms: is a autosomal recessive limb-girdle muscular dystrophy
Evidence codes: IEA electronic annotation

Associated genes (3):
- Trim2 (tripartite motif-containing 2): implicated via orthology, IEA based on tn (Dme)
- Trim3 (tripartite motif-containing 3): implicated via orthology, IEA based on tn (Dme)
- Trim32 (tripartite motif-containing 32): implicated via orthology, IEA based on TRIM32 (Hsa), Trim32 (Mmu)
